Organism: Macaca mulatta
Source: Gene Ontology annotations
Aspect: molecular function
Evidence codes: IBA biological aspect of ancestor; IEA electronic annotation

Genes annotated directly: enables, IBA; IEA (6):
SPATC1L, AKAP9, AKAP1, AKAP14, AKAP8, AKAP5

Genes annotated directly: enables, IEA (10):
ACBD3 AKAP11 AKAP19 ARFGEF1 ARFGEF2 EZR GSKIP KCNQ1 PRKACA RYR2

Genes annotated directly: enables, IBA (7):
- AKAP7 (A-kinase anchoring protein 7)
- AKAP8L (A-kinase anchoring protein 8 like)
- PRRC1 (proline rich coiled-coil 1)
- TDRD10 (tudor domain containing 10)
- WASF1 (WASP family member 1)
- WASF2 (WASP family member 2)
- WASF3 (WASP family member 3)

GO term: protein kinase A regulatory subunit binding
Binding to one or both of the regulatory subunits of protein kinase A.
Identifier: GO:0034237
Synonyms: PKA regulatory subunit binding
Parent terms: is a protein kinase A binding
